Relations of Homo sapiens KBTBD11 in curated interaction databases, through Pathway Commons

KBTBD11 interacts with ARL10 (BioGRID) [PMID 35844135]; CUL3 (BioGRID) [PMID 30837587]; ISCA1 (BioGRID) [PMID 33961781]; PIP (BioGRID) [PMID 33961781]; TOP3B (BioGRID) [PMID 35748872].